Disease: autosomal dominant Emery-Dreifuss muscular dystrophy 4
Species: Xenopus tropicalis
Database: Alliance of Genome Resources disease annotations
Description: An Emery-Dreifuss muscular dystrophy that has material basis in an autosomal dominant mutation of the SYNE1 gene on chromosome 6q25.2.
Identifier: DOID:0070249
Synonyms: EDMD4; Emery-Dreifuss muscular dystrophy 4; Emery-Dreifuss muscular dystrophy 4 with variable features
Parent terms: is a autosomal dominant disease; is a Emery-Dreifuss muscular dystrophy
Evidence codes: IEA electronic annotation

Associated genes (1):
- syne1 (spectrin repeat containing, nuclear envelope 1): implicated via orthology, IEA based on SYNE1 (Hsa), Syne1 (Mmu)
